Organism: Mus musculus
Source: MSigDB 2026.2.Mm, GO biological process

Members (6):
- Arrb1 (arrestin, beta 1)
- Gdi2 (GDP dissociation inhibitor 2)
- Grk2 (G protein-coupled receptor kinase 2)
- Ift27 (intraflagellar transport 27)
- Inpp5e (inositol polyphosphate-5-phosphatase E)
- Lztfl1 (leucine zipper transcription factor-like 1)

Gene set: GOBP_NEGATIVE_REGULATION_OF_PROTEIN_LOCALIZATION_TO_CILIUM
negative regulation of protein localization to cilium
Exact source: GO:1903565
